GO term: alkaline phosphatase activity
Species: Canis lupus familiaris
Database: Gene Ontology annotations
Description: Catalysis of the reaction: a phosphate monoester + H2O = an alcohol + phosphate, with an alkaline pH optimum.
Identifier: GO:0004035
Parent terms: is a phosphatase activity
Aspect: molecular function
Evidence codes: IBA biological aspect of ancestor; IEA electronic annotation

Genes annotated directly (2):
- ALPI (alkaline phosphatase, intestinal): enables, IEA; IBA
- ALPL (alkaline phosphatase, biomineralization associated): enables, IEA; IBA
